nucleotide-sugar transmembrane transporter activity
Nakaseomyces glabratus CBS 138, Gene Ontology annotations

Enables the transfer of a nucleotide-sugar from one side of a membrane to the other. A nucleotide-sugar is any nucleotide in which the distal phosphoric residue of a nucleoside 5'-diphosphate is in glycosidic linkage with a monosaccharide or monosaccharide derivative.

Identifier: GO:0005338
Parent terms: is a organophosphate ester transmembrane transporter activity; is a nucleobase-containing compound transmembrane transporter activity; is a carbohydrate derivative transmembrane transporter activity
Child terms with annotated genes: pyrimidine nucleotide-sugar transmembrane transporter activity (1)
Aspect: molecular function
Evidence codes: IGI genetic interaction; ISA sequence alignment

Genes annotated directly (1):
- VRG4 (GDP-mannose transporter): enables, IGI with SGD:S000003193 PMID:12185838; ISA PMID:12185838

Further genes annotated to more specific terms (1):
CAGL0H00847g
